# Endo L2-5 NOSTRIN SRGN, allen brain

Organism: Homo sapiens
Source: Human Reference Atlas ASCT+B tables
Organ: allen brain
References: Bakken, Trygve E et al. 2021. “Comparative Cellular Analysis of Motor Cortex in Human, Marmoset and Mouse.” Nature 598 (7879): 111–19. https://doi.org/10.1038/s41586-021-03465-8.; https://doi.org/10.1038/s41586-021-03465-8

Gene markers (1):
CLDN5

Located in: Primary motor cortex
